Organism: Mus musculus
Source: miEAA, miRWalk GO mature

microRNAs (5):
- mmu-miR-122-5p
- mmu-miR-30e-5p
- mmu-miR-340-5p
- mmu-miR-34b-5p
- mmu-miR-362-5p

microRNA set: GO0046826 negative regulation of protein export from nucleus
